cardiac epithelial to mesenchymal transition (GO:0060317)
Rattus norvegicus, miEAA, GO Annotations indirect mature

microRNAs (3):
rno-miR-200a-3p, rno-miR-34a-3p, rno-miR-34a-5p
